otic vesicle
Danio rerio, FishEnrichr library Anatomy GeneRIF

Set type: genes linked to the term through PubMed papers that mention both

Genes (16):
ahr2 bmp4 fgf4 gsc hdac1 mustn1a mustn1b nherf1a osbpl2a osbpl2b otol1a slc26a2 sox2 sox3 sox9b stm
